TCP10L2 (Homo sapiens): relations recorded in curated interaction databases

TCP10L2 interacts with CD200R1 (BioGRID) [PMID 26186194, 33961781]; DNAJB11 (BioGRID) [PMID 33961781]; GRIPAP1 (BioGRID) [PMID 26186194, 28514442]; MPRIP (BioGRID) [PMID 26186194, 28514442]; OR3A1 (BioGRID) [PMID 33961781]; TCP10L (BioGRID) [PMID 28514442]; TCP10L3 (BioGRID) [PMID 26186194, 28514442, 33961781]; TMF1 (BioGRID) [PMID 26186194, 28514442].